# OVOL3 (ovo like zinc finger 3)

Organism: Homo sapiens
Source: ChEA3 tissue library, hematopoietic
Content: genes co-expressed with the factor in samples of this tissue

Co-expressed genes (300):
RP11-463C8.4, RP11-561N12.5, SETP6, RP11-142L1.3, AK2P2, GNG3, UBE2V2P3, RP11-1029M24.4, RPS3P2, RPL7AP3, IL13, RP11-708L7.7, KCNV2, ABCA4, COL6A5, BTF3P6, CHST10, MTCO2P4, TOX4P1, GS1-309P15.3, RP11-80I15.1, RP11-95I19.1, OR5D2P, RP11-589C21.2, KRTAP4-5,
TRAPPC2P4, RP11-119F7.6, RP11-321E2.11, AKAP8P1, GCHFR, RP11-701B6.1, RPS29P13, CYCSP41, AC005539.2, RP3-497J21.1, AFG3L1P, OR10AE3P, RP11-686D22.2, FABP12, TBC1D2B, CXADRP1, RP11-170N16.2, ZNF646P1, RP11-163O19.10, TTC21B, CH17-125A10.1, CDK11B, OR5J2, CDC42EP3, PLAC9,
CNIH2, MTND4P20, MRPS35P3, AC084219.2, GSG1L2, MTND1P9, RP11-347C18.4, ASB1, ZNF16, CPO, LSM11, TCEA1P1, RP11-419L20.2, RP11-528A4.3, KRT3, OR5J7P, IL17REL, RSAD1, RP11-294C11.7, BTG4, FAR1, DPRXP5, RP11-173A8.2, RP11-325K19.6, RP11-349G13.1,
NOTCH2, BTF3P15, GAPDHP26, POLR1B, MNT, TMEM18, TRMT1L, GLRXP1, RCVRN, EXO1, PRDM11, ENTPD7, PAX7, RP11-507M3.1, AGAP5, LINC02881, FADS2B, RP11-758G22.2, NEMP1, RPL30P12, RP11-395G17.1, AC010412.1, AC022405.1, ZNF132, AC073869.2,
OTOG, NHLRC1, SCNM1, CTB-113I20.1, RAB3GAP1, FBH1, SRMP2, CEP295, HYAL6P, MYH2, RP11-455B2.9, RAB43, ZNF282, SERPINB9, RP4-592A1.2, OR4K5, ZNF200, FAM162B, ACTG1P14, EIF3EP1, DNMT3B, YES1, FOXN4, AC012671.2, NUDT19P5,
NOD2, CTPS1, RP11-629O1.4, SRP54, AC004987.9, MTX1, HOMEZ, PDCD5P2, TTBK1, TADA2B, RHBDF2, RP11-736K12.1, RP11-75A9.1, PCDHB17P, NBPF12, ZNF322, RPS23P6, HNRNPA1P69, SNRNP27, TMEM63C, ZDHHC9, RPL32P3, AIFM1, GLDCP1, SNF8,
SPACDR, NPM1P2, C1orf53, TLR6, SERGEF, CCNE1, TRBV7-3, TSSC4, PHLPP1, IGLJ7, EIF3B, PANX2, RP11-96C23.12, MCM4, TAF9BP2, ENPP7P7, AFG2B, IFITM4P, FBXL5, IMPG1, SLC30A9, CTD-2309H9.4, CCM2L, DNAJA3, AACSP1,
TSPAN13, FANCG, RANP9, SLC39A1, DRC9, CLIC2, SPHKAP, RNASEH2CP1, P2RX6, B3GAT3P1, LONRF2P2, NECAB2, RNF157, EEF1D, ZWINT, RPL23AP76, ZBTB45P1, ZNF737, RP11-439K3.4, LIN9, BAZ1A, ADORA1, AHSG, HADHAP1, SLCO4A1,
MTERF2, WDR87, DDX43P2, RP3-339A18.3, DAND5, CLTB, GAPDHP24, TMSB4XP2, CLN3, NFXL1, AKT2, C8orf82, TNFRSF6B, CENPN, UCP2, RPS11P1, TNIK, SLC25A11, AC068279.3, CDC25A, RPSAP53, PCTP, COPS9, RPSAP6, RPL22P11,
OVGP1, COPRS, AC021876.4, ACTR1A, MIPEP, THAP2, SLC34A3, SLC19A1, ZCCHC7, TRIM66, RFC3, FBXW8, NUTF2P7, ATP5MFP3, CHAMP1, XGY1, MGAT4EP, ATM, RP11-435I10.5, FBXL6, BBC3, RP11-498M14.1, MAMSTR, RAD51AP2, SEC63,
RRN3, POMT2, JPT2, MKNK2, RP1-73A14.1, PEX12, CCDC178, IGKV2-36, SPG21, PGAP2, RHCE, TLR12P, LRRCC1, MAGIX, GAPDHP71, UBR1, CHRNG, MYD88, MRPS2, RP11-615J4.4, NPM1P48, NT5C1B, TMX2, RP11-210N13.1, MTOR,
IMPDH2, DOT1L, KDM3B, GPATCH8, AKR1C1, CNN2P12, CREB3L4, OR7E26P, UBQLN4, RP11-486E2.1, ATP5MC1P7, GAPVD1, RP11-557C9.1, PCYT1A, GAS2L3, DBIL5P, PLEKHH1, ASB8, PPIAP2, HBD, ALG11, SULT6B1, GCAT, DNAJC5, CTB-179I1.1
